# regulation of anterograde synaptic vesicle transport

Organism: Caenorhabditis elegans
Source: Gene Ontology annotations
Aspect: biological process
Evidence codes: IDA direct assay; IMP mutant phenotype

Any process that modulates the frequency, rate or extent of anterograde synaptic vesicle transport.

Genes annotated directly (1):
- arl-8 (ADP-ribosylation factor-like protein 8B): involved in, IDA PMID:20547129; IMP PMID:20547129

Further genes annotated to more specific terms (3):
sam-4, cni-1, syd-2

Identifier: GO:1903742
Parent terms: is a regulation of vesicle transport along microtubule; is a regulation of synaptic vesicle transport
Regulates: regulates anterograde synaptic vesicle transport
Child terms with annotated genes: negative regulation of anterograde synaptic vesicle transport (1); positive regulation of anterograde synaptic vesicle transport (2)
